Set: NCIH146
Species: Homo sapiens
Database: Harmonizome dataset CCLE Cell Line Gene Mutation Profiles
Description: Small cell lung cancer cell line. (BRENDA Tissue and Enzyme Source Ontology, BTO_0003024)
Set type: cell line
Association: gene-cell line associations by mutation of gene in cell line
Measurement: gene mutation by hybrid capture sequencing

Genes (96):
MAPK7, UNC13C, SIRT1, ADAMTS20, NFIA, POMK, MYLK2, CACNB2, EDN1, LRP1B, MAP3K14, CIT, EIF2AK3, BUB1B, FGFR3, ITPR2, RB1, CLTCL1, SOX10, ACACA, LRRK1, MAP3K1, MAML3, ITK, PDE4DIP,
XPC, ADAM12, WEE1, PIK3C2G, WNK3, RPN1, FNBP1, ADAM28, ETV1, TNRC6B, IRF4, GUCY2C, BRD2, PIK3C3, PTPN11, FN1, EIF2B5, ILK, CNTN6, CSMD3, PIM1, SMURF2, CCDC6, ACSL6, KNL1,
EPHA6, CDK18, BMP2K, EP300, PTPN1, SMAD7, NR1H2, PAX3, PIK3CB, CDK1, FLT1, GRK7, GRIA3, ALPK2, FGFR4, HNF1A, NPR1, CNTN5, CEP43, COQ8A, PDGFRA, HSP90B1, BRIP1, PRP4K, CHIC2,
MAP3K19, TRIM28, CCNT1, PRKDC, NEK3, ASPH, ERBB3, GRIN2B, NCAPD3, ARHGAP26, NCAM1, KAT6A, FLI1, CYFIP1, ADGRG4, XPO4, TAOK3, STK31, ADAM17, VEGFC, MYO3A
